Organism: Homo sapiens
Source: Harmonizome dataset PFOCR Pathway Figure Associations 2023
Set type: pathway

Genes (8):
AR, BAX, DAO, EGF, EGFR, ELK1, ERBB2, ICAM1

Set: PMC3230300__F2
Mucins in the Pathogenesis of Breast Cancer: Implications in Diagnosis, Prognosis and Therapy (Pathway Figure Optical Character Recognition, )
Study: PMC3230300
Link: https://pfocr.wikipathways.org/figures/PMC3230300__F2.html
